GO term: positive regulation of caveolin-mediated endocytosis
Species: Bos taurus
Database: Gene Ontology annotations
Description: Any process that activates or increases the frequency, rate or extent of caveolin-mediated endocytosis.
Identifier: GO:2001288
Synonyms: positive regulation of caveolae-dependent endocytosis; positive regulation of caveolae-mediated endocytosis; positive regulation of caveolin-dependent endocytosis
Parent terms: is a positive regulation of endocytosis; is a regulation of caveolin-mediated endocytosis
Regulates: positively regulates caveolin-mediated endocytosis
Aspect: biological process
Evidence codes: IEA electronic annotation

Genes annotated directly (1):
- CLN3 (CLN3 lysosomal/endosomal transmembrane protein, battenin): involved in, IEA
